microRNA set: High confidence set
Species: Rattus norvegicus
Database: miEAA, miRBase High confidence precursor

microRNAs (323):
rno-let-7a-1 rno-let-7a-2 rno-let-7b rno-let-7c-1 rno-let-7c-2 rno-let-7d rno-let-7e rno-let-7f-1 rno-let-7f-2 rno-let-7g rno-let-7i rno-mir-100 rno-mir-101a rno-mir-101b rno-mir-103-1 rno-mir-103-2 rno-mir-106b rno-mir-107 rno-mir-10a rno-mir-1188 rno-mir-1193 rno-mir-122 rno-mir-1224 rno-mir-124-1 rno-mir-124-2
rno-mir-124-3 rno-mir-1247 rno-mir-125a rno-mir-125b-1 rno-mir-125b-2 rno-mir-126a rno-mir-127 rno-mir-128-1 rno-mir-128-2 rno-mir-129-1 rno-mir-129-2 rno-mir-1306 rno-mir-130a rno-mir-130b rno-mir-132 rno-mir-133a rno-mir-133b rno-mir-134 rno-mir-135a rno-mir-136 rno-mir-137 rno-mir-138-1 rno-mir-138-2 rno-mir-139 rno-mir-140
rno-mir-141 rno-mir-143 rno-mir-144 rno-mir-145 rno-mir-146a rno-mir-146b rno-mir-148a rno-mir-148b rno-mir-149 rno-mir-150 rno-mir-151 rno-mir-152 rno-mir-153 rno-mir-154 rno-mir-155 rno-mir-15a rno-mir-15b rno-mir-16 rno-mir-17-1 rno-mir-17-2 rno-mir-181a-1 rno-mir-181a-2 rno-mir-181b-1 rno-mir-181b-2 rno-mir-181c
rno-mir-181d rno-mir-183 rno-mir-1843a rno-mir-1843b rno-mir-185 rno-mir-186 rno-mir-187 rno-mir-188 rno-mir-18a rno-mir-190a-1 rno-mir-190a-2 rno-mir-191a rno-mir-192 rno-mir-193a rno-mir-193b rno-mir-194-1 rno-mir-194-2 rno-mir-195 rno-mir-196a rno-mir-196b-1 rno-mir-196b-2 rno-mir-196c rno-mir-199a rno-mir-19a rno-mir-19b-1
rno-mir-1b rno-mir-200a rno-mir-200b rno-mir-200c rno-mir-201 rno-mir-202 rno-mir-203a rno-mir-203b rno-mir-204 rno-mir-205 rno-mir-206 rno-mir-208a rno-mir-208b rno-mir-20a rno-mir-20b rno-mir-21 rno-mir-210 rno-mir-212 rno-mir-214 rno-mir-215 rno-mir-216a rno-mir-217 rno-mir-218a-1 rno-mir-218a-2 rno-mir-219a-1
rno-mir-219a-2 rno-mir-219b rno-mir-22 rno-mir-221 rno-mir-222 rno-mir-223 rno-mir-224 rno-mir-23a rno-mir-23b rno-mir-24-1 rno-mir-24-2 rno-mir-25 rno-mir-26a rno-mir-26b rno-mir-27a rno-mir-27b rno-mir-28 rno-mir-291a rno-mir-292 rno-mir-296 rno-mir-298 rno-mir-299a rno-mir-29a rno-mir-29b-1 rno-mir-29b-2
rno-mir-29b-3 rno-mir-29c-1 rno-mir-29c-2 rno-mir-301a rno-mir-3064 rno-mir-3065 rno-mir-3068 rno-mir-3072 rno-mir-3084a-1 rno-mir-3084a-2 rno-mir-3084a-4 rno-mir-3085 rno-mir-30a rno-mir-30b rno-mir-30c-1 rno-mir-30c-2 rno-mir-30d rno-mir-30e rno-mir-3102 rno-mir-31a rno-mir-32 rno-mir-322-1 rno-mir-322-2 rno-mir-323 rno-mir-324
rno-mir-325 rno-mir-328a rno-mir-329 rno-mir-33 rno-mir-330 rno-mir-335 rno-mir-337 rno-mir-338 rno-mir-339 rno-mir-340-1 rno-mir-340-2 rno-mir-342 rno-mir-344a-1 rno-mir-344b-1 rno-mir-344b-2 rno-mir-344b-3 rno-mir-344g rno-mir-345 rno-mir-34a rno-mir-34b rno-mir-34c rno-mir-350-1 rno-mir-350-2 rno-mir-351-1 rno-mir-351-2
rno-mir-3546 rno-mir-3558 rno-mir-3559 rno-mir-3572 rno-mir-3580 rno-mir-3585 rno-mir-361 rno-mir-362 rno-mir-365 rno-mir-369 rno-mir-370 rno-mir-374 rno-mir-375 rno-mir-376a rno-mir-376b rno-mir-376c rno-mir-377 rno-mir-378a rno-mir-379 rno-mir-380 rno-mir-381 rno-mir-382 rno-mir-383 rno-mir-384 rno-mir-409a
rno-mir-410 rno-mir-411 rno-mir-412 rno-mir-421 rno-mir-423 rno-mir-425 rno-mir-433 rno-mir-434-1 rno-mir-434-2 rno-mir-448 rno-mir-449a rno-mir-450a rno-mir-450b-1 rno-mir-450b-2 rno-mir-451 rno-mir-452 rno-mir-455 rno-mir-463 rno-mir-465 rno-mir-466c rno-mir-471 rno-mir-483 rno-mir-485 rno-mir-486 rno-mir-487b
rno-mir-488 rno-mir-489 rno-mir-490 rno-mir-493 rno-mir-494 rno-mir-496 rno-mir-499 rno-mir-500 rno-mir-501 rno-mir-503-1 rno-mir-503-2 rno-mir-504 rno-mir-509 rno-mir-511 rno-mir-532 rno-mir-539 rno-mir-540 rno-mir-541 rno-mir-542-1 rno-mir-542-2 rno-mir-542-3 rno-mir-543 rno-mir-544 rno-mir-547 rno-mir-551b
rno-mir-582 rno-mir-598-1 rno-mir-598-2 rno-mir-615 rno-mir-6324 rno-mir-6325 rno-mir-6328 rno-mir-6329 rno-mir-6331 rno-mir-652 rno-mir-653 rno-mir-666 rno-mir-667 rno-mir-671 rno-mir-672 rno-mir-673 rno-mir-674 rno-mir-675 rno-mir-676 rno-mir-702 rno-mir-708 rno-mir-742 rno-mir-743a rno-mir-743b rno-mir-760
rno-mir-764 rno-mir-770 rno-mir-7a-1 rno-mir-7a-2 rno-mir-802 rno-mir-871 rno-mir-872 rno-mir-873 rno-mir-874 rno-mir-878 rno-mir-879 rno-mir-881 rno-mir-883 rno-mir-92a-1 rno-mir-92b rno-mir-93 rno-mir-96 rno-mir-98 rno-mir-99a rno-mir-99b rno-mir-9a-1 rno-mir-9a-2 rno-mir-9a-3
